Phenotype: fertilized egg
Species: Drosophila melanogaster
Database: FlyBase phenotype annotations (phenotypic class, or the anatomical structure affected)
Description: Egg that has been fertilized by a sperm. Fertilization involves the entry, plasma membrane degradation, chromatin remodeling and pronuclear migration of the sperm (Loppin et al., 2015). This is the beginning of embryogenesis (Loppin et al., 2015).
Identifier: FBbt:00005288
Parent terms: is a egg; is a embryo

Genes whose perturbation gives this phenotype (6):
- fs(1)Ya (female sterile (1) Young arrest): fs(1)Ya<2> PMID:19627584
- alphaTub67C (alpha-Tubulin at 67C): αTub67C<Tom-16d> (maternal effect) PMID:9490633; αTub67C<Tom-4091> (maternal effect) PMID:9490633
- toc (toucan): toc<P> (germline clone) PMID:9362455
- png (pan gu): png<1058> (maternal effect) PMID:9247640
- Fs(2)Ket (Female sterile (2) Ketel): Fs(2)Ket<1> (maternal effect) PMID:11102383; Fs(2)Ket<3> (maternal effect) PMID:11102383; Fs(2)Ket<2> (maternal effect) PMID:11102383; 1 more
- E2f1 (E2F transcription factor 1): E2f1<i2> (maternal effect) PMID:12464435
